GO term: eukaryotic translation initiation factor 3 complex, eIF3e
Species: Drosophila melanogaster
Database: Gene Ontology annotations
Description: An eukaryotic translation initiation factor 3 complex that contains the PCI-domain protein eIF3e.
Identifier: GO:0071540
Synonyms: eIF3e-containing eukaryotic translation initiation factor 3 complex
Parent terms: is a eukaryotic translation initiation factor 3 complex
Aspect: cellular component
Evidence codes: IBA biological aspect of ancestor; IEA electronic annotation

Genes annotated directly (2):
- eIF3a (eukaryotic translation initiation factor 3 subunit a): part of, IBA
- eIF3e (eukaryotic translation initiation factor 3 subunit e): part of, IBA; IEA
